Organism: Homo sapiens
Source: ChEA3 tissue library, muscle
Content: genes co-expressed with the factor in samples of this tissue

Co-expressed genes (300):
ZSCAN29, ZNF484, AFG2A, RANBP2, UTP20, PAPOLG, FANCM, RBM15, TBC1D31, CRNKL1, NAA15, RBBP5, VCPIP1, CPSF2, SBNO1, ZNF45, CEP295, ZZZ3, ZBTB11, ZSCAN20, AHCTF1, RPS6KC1, CAMSAP2, INTS2, CEP76,
USP37, MGA, TOR1AIP2, ATR, FERRY3, RP11-449H3.3, CEP97, ZNF639, AL109923.1, TUBGCP5, CCNT1, ZNF81, NOL9, USP32, RAB3GAP2, ZNF510, NAA35, SMU1, PIK3C3, ZNF799, POMK, RTTN, APLF, WAPL, PIK3R4,
DHX8, UTP15, MFN1, ERCC6L2, ANKRD26, TRAPPC8, ARFGEF1, GAPVD1, BLTP3B, LTN1, APC, ZRANB3, CHD8, RP11-454F8.2, ORC2, ZNF644, BIVM-ERCC5, GNL3L, TUT7, GTPBP10, ZBED6, PIKFYVE, INVS, TGS1, ZNF189,
TCEA1P2, AFG1L, ZNF451, AP4E1, MAP3K4, GMEB1, CEP192, CEP128, ZNF221, ESCO1, TMEM184C, RNF6, ALMS1, ZNF121, INTS4, PEX13, ZNF805, GDAP2, MLH3, RNGTT, TTL, ZNF543, SENP5, ST7L, ZNF426,
NEK4, ZBTB24, THOC5, TOGARAM1, FBXO38, MIGA1, ZNF407, PCF11, VIRMA, FOXN2, BDP1, ZFX, CLPB, MCM9, ZNF250, ZNF772, ICE1, ZNF557, ANGEL2, PRMT9, SLC2A3P4, ZFAND4, POLK, RAPGEF6, INTS6,
SCAF8, ALS2, WDR7, ZFP30, MED23, CDKAL1, TSC1, LIN54, PMS2, TRIP11, ZNF268, EYA3, VTI1A, NBAS, TLK2, MSH3, ANKRD17, RP11-176H8.1, CCDC18, RGPD8, SNX13, ZNF283, ATG16L1, AGGF1, TTC21B,
ZNF518B, SLC60A2, ZNF304, CPLANE1, VPS33A, WDR36, GIGYF2, NBEAL1, NPAT, MAP4K3, ZNF654, ZNF619, TAS2R31, UBR1, RALGAPA1P1, MED13, FNIP1, IKZF2, MEGF11, TRIP12, ANKRD27, ZCCHC4, VRK2, RB1CC1, ALKBH8,
METTL8, DMXL1, DDX10, RRP8, ZNF490, SAMD8, HERC4, MTPAP, CEP350, THADA, GTF2E1, CEBPZ, ATP6V0A2, NEMF, ANAPC1, OTULIN, AASDH, PPP6R3, CTD-2192J16.20, RBAK, CACUL1, DST, DNAJC13, KDM5A, AQR,
KTN1, ZNF234, SPAST, ZNF417, SLA2, FBXO28, DCLRE1C, LIN7C, SLC30A9, ATAD2B, AC125232.1, HSPA4, BRAP, R3HCC1L, ZBTB35, HEATR3, GZF1, UBA6, MAK16, PUS7, ZNF551, ZNF790, RLIM, ZNF236, ZC3H12C,
CLOCK, ARFGEF2, DCUN1D1, DDX52, LSG1, MCM8, FBXO22, LONP2, SPAG9, GEMIN5, ZNF148, FOCAD, ZNF398, ZNF573, GALK2, PARD3, BRWD1, CHD6, LETM1, ZNF776, XRN1, ATG2B, ZNF829, BIRC6, SNIP1,
SCLT1, MED17, ZNF844, ZBTB37, NEDD4, MSANTD4, UBE2CP1, RP11-1070B7.3, ZBTB3, STRN3, ZFYVE26, TADA2A, PLEKHA3, KLHL11, KBTBD6, ZNF614, USP8, DNAJA2, LMBRD2, ERBIN, NUP43, ZMYM4, RBM27, FBXL4, WDR12,
MTMR9, RELCH, CCDC66, SHPRH, ZNF808, PALB2, WDR3, GPBP1L1, TEX10, ZNF394, RLF, LRP6, CCDC186, UBR2, UBR5, DCAF13P3, WASHC4, PCNX4, P2RX5-TAX1BP3, KRT8P39, SPG11, PIAS2, ZNF606, MPHOSPH9, CRLF3

Transcription factor: ZKSCAN5 (zinc finger with KRAB and SCAN domains 5)
